# PMC5408006 F3

Organism: Homo sapiens
Source: Enrichr library PFOCR Pathways 2023
Set type: genes read from a pathway figure of a published paper
Resource: https://pfocr.wikipathways.org/

Genes (15):
- TRAF3 (TNF receptor associated factor 3)
- IRF3 (interferon regulatory factor 3)
- IRAK4 (interleukin 1 receptor associated kinase 4)
- TLR4 (toll like receptor 4)
- TLR1 (toll like receptor 1)
- TLR9 (toll like receptor 9)
- TLR2 (toll like receptor 2)
- IRF7 (interferon regulatory factor 7)
- MYD88 (MYD88 innate immune signal transduction adaptor)
- TLR6 (toll like receptor 6)
- TLR3 (toll like receptor 3)
- NFKB1 (nuclear factor kappa B subunit 1)
- TLR7 (toll like receptor 7)
- TLR10 (toll like receptor 10)
- RELA (RELA proto-oncogene, NF-kB subunit)

Study: PMC5408006
